monophosphate
Homo sapiens, Harmonizome dataset GeneRIF Biological Term Annotations

Set type: biological term
Association: gene-biological term associations from literature-supported statements describing functions of genes
Measurement: association by literature curation

Genes (32):
ADRB2, AKAP9, AMPD1, AQP8, ATM, AVPR2, CMPK1, CREB1, CXCL12, DCK, G6PD, GCG, GMPR2, HRH4, IMPDH2, MIF, NOS2, NOS3, NUDT5, PDE4D, PDE5A, PRKACA, PRKG1, PTGER2, PTGER4,
RRM2, STIM1, TGFB1, TSHR, TYMS, UMPS, YAP1
